Organism: Homo sapiens
Source: SynGO

Annotated genes (52):
- SYP (synaptophysin): PMID 3923488 (intacttissue, cellfree, generic, wb, generic, antibody)
- SLC22A2 (solute carrier family 22 member 2): PMID 23958595 (intacttissue, em, confocal, antibody)
- VAMP3 (vesicle associated membrane protein 3): PMID 17110340 (intacttissue, wb, msms, generic, antibody)
- WFS1 (wolframin ER transmembrane glycoprotein): PMID 17110340 (intacttissue, msms, generic, none)
- SCAMP1 (secretory carrier membrane protein 1): PMID 8404846 (intacttissue, confocal, wb, generic, antibody); PMID 11050114 (intacttissue, wb, generic, antibody)
- OPRK1 (opioid receptor kappa 1): PMID 11746715 (intacttissue, em, antibody)
- VAMP2 (vesicle associated membrane protein 2): PMID 17110340 (intacttissue, msms, generic, none); PMID 30703389 (intacttissue, cultneuron, em, antibody)
- ATP6V0E2 (ATPase H+ transporting V0 subunit e2): PMID 32165585 (intacttissue, em, wb, msms, none)
- SLC10A4 (solute carrier family 10 member 4): PMID 25176177 (intacttissue, em, hires, confocal, wb, generic, antibody)
- SYT9 (synaptotagmin 9): PMID 17521570 (cultneuron, confocal, generic, wb, knockout, antibody)
- SLC30A3 (solute carrier family 30 member 3): PMID 9990090 (intacttissue, em, wb, knockout, antibody)
- SV2A (synaptic vesicle glycoprotein 2A): PMID 23622064 (intacttissue, msms, generic, none)
- SYT12 (synaptotagmin 12): PMID 17190793 (intacttissue, em, confocal, generic, knockout, antibody)
- OPRD1 (opioid receptor delta 1): PMID 7666182 (intacttissue, em, antibody)
- ATP6V0A4 (ATPase H+ transporting V0 subunit a4): PMID 23622064 (intacttissue, wb, msms, antibody)
- VAMP1 (vesicle associated membrane protein 1): PMID 3380805 (intacttissue, wb, generic, antibody)
- CLCN3 (Cl-/H+ antiporter 3): PMID 11182090 (intacttissue, cultneuron, confocal, wb, generic, overexpression, antibody)
- SLC6A2 (solute carrier family 6 member 2): PMID 10753308 (intacttissue, cultneuron, em, confocal, wb, ip, antibody)
- SLC32A1 (solute carrier family 32 member 1): PMID 18502731 (intacttissue, em, wb, generic, antibody); PMID 9822734 (intacttissue, em, antibody)
- SLC18A2 (solute carrier family 18 member A2): PMID 8753875 (intacttissue, em, antibody)
- ATP6AP1 (ATPase H+ transporting accessory protein 1): PMID 32165585 (intacttissue, em, wb, msms, none)
- ATP6V0A1 (ATPase H+ transporting V0 subunit a1): PMID 32165585 (intacttissue, em, wb, msms, none)
- SYT2 (synaptotagmin 2): PMID 9867811 (intacttissue, wb, generic, ip, generic, antibody)
- SYNPR (synaptoporin): PMID 2206533 (intacttissue, wb, generic, antibody)
- ATP6V0D1 (ATPase H+ transporting V0 subunit d1): PMID 32165585 (intacttissue, em, wb, msms, none)
- STX12 (syntaxin 12): PMID 17110340 (intacttissue, msms, generic, none); PMID 17004320 (intacttissue, cultneuron, em, confocal, wb, generic, antibody)
- SYT1 (synaptotagmin 1): PMID 7298720 (intacttissue, em, generic, antibody)
- ATP8A1 (ATPase phospholipid transporting 8A1): PMID 23622064 (intacttissue, msms, generic, none)
- LAMP1 (lysosome associated membrane protein 1): PMID 17110340 (intacttissue, msms, generic, none)
- SLC6A9 (solute carrier family 6 member 9): PMID 24036061 (intacttissue, em, generic, antibody)
- ATP6AP2 (ATPase H+ transporting accessory protein 2): PMID 32165585 (intacttissue, em, wb, msms, none)
- SYPL1 (synaptophysin like 1): PMID 17110340 (intacttissue, msms, generic, none)
- SYNGR1 (synaptogyrin 1): PMID 17110340 (intacttissue, msms, generic, none); PMID 2182650 (intacttissue, em, wb, generic, antibody)
- SCAMP5 (secretory carrier membrane protein 5): PMID 11050114 (intacttissue, wb, generic, antibody); PMID 11050114 (intacttissue, wb, generic, antibody)
- SLC6A7 (solute carrier family 6 member 7): PMID 9870934 (intacttissue, em, wffluo, wb, generic, antibody); PMID 9870934 (intacttissue, em, wb, generic, antibody)
- SVOP (SV2 related protein): PMID 9801366 (intacttissue, wb, generic, antibody)
- SV2B (synaptic vesicle glycoprotein 2B): PMID 23622064 (intacttissue, msms, generic, none); PMID 22275882 (intacttissue, ip, antibody)
- STX6 (syntaxin 6): PMID 17110340 (intacttissue, msms, generic, none); PMID 17004320 (intacttissue, cultneuron, em, confocal, wb, generic, antibody)
- STX7 (syntaxin 7): PMID 17110340 (intacttissue, msms, generic, none)
- TMEM163 (transmembrane protein 163): PMID 17623043 (intacttissue, em, wb, generic, antibody)
- SLC18A3 (solute carrier family 18 member A3): PMID 8601799 (intacttissue, em, antibody); PMID 8622973 (nonneuron, em, antibody)
- PTPRN2 (protein tyrosine phosphatase receptor type N2): PMID 23622064 (intacttissue, msms, generic, none)
- SYT11 (synaptotagmin 11): PMID 22960622 (intacttissue, em, antibody)
- STX1A (syntaxin 1A): PMID 7860636 (intacttissue, em, wb, generic, ip, antibody); PMID 23622064 (intacttissue, generic, none); PMID 26903802 (intacttissue, em, antibody)
- MAL2 (mal, T cell differentiation protein 2): PMID 20053882 (intacttissue, cultneuron, em, confocal, wb, msms, generic, ip, generic, antibody); PMID 20053882 (intacttissue, cultneuron, em, confocal, wb, msms, generic, ip, antibody)
- VAMP7 (vesicle associated membrane protein 7): PMID 14596849 (intacttissue, em, confocal, wb, antibody)
- STX16 (syntaxin 16): PMID 17110340 (intacttissue, msms, generic, none)
- SV2C (synaptic vesicle glycoprotein 2C): PMID 23622064 (intacttissue, msms, generic, none)
- SLC6A17 (solute carrier family 6 member 17): PMID 10103130 (intacttissue, em, wb, generic, antibody)
- ATP6V0C (ATPase H+ transporting V0 subunit c): PMID 32165585 (intacttissue, em, wb, msms, none)
- SLC17A6 (solute carrier family 17 member 6): PMID 18502731 (intacttissue, em, wb, generic, antibody)
- SLC17A8 (solute carrier family 17 member 8): PMID 23633129 (intacttissue, em, wb, generic, knockout, antibody)

Synaptic term: integral component of synaptic vesicle membrane
GO term: GO:0030285
